Organism: Pseudomonas aeruginosa PAO1
Source: Gene Ontology annotations
Aspect: biological process
Evidence codes: IBA biological aspect of ancestor

Genes annotated directly (1):
- PA0935 (nucleoside triphosphate pyrophosphohydrolase): involved in, IBA

GO term: TTP catabolic process
The chemical reactions and pathways resulting in the breakdown of TTP, ribosylthymine triphosphate.
Identifier: GO:0046047
Synonyms: TTP breakdown; TTP catabolism; TTP degradation; TTP hydrolysis
Parent terms: is a pyrimidine ribonucleoside triphosphate catabolic process; is a pyrimidine ribonucleotide catabolic process; is a TTP metabolic process
